imidazolonepropionase activity
Macaca mulatta, Gene Ontology annotations

Catalysis of the reaction: (S)-3-(4-oxo-4,5-dihydro-1H-imidazol-5-yl)propanoic acid + H2O = N-formimidoyl-L-glutamate + H+.

Identifier: GO:0050480
Parent terms: is a hydrolase activity, acting on carbon-nitrogen (but not peptide) bonds, in cyclic amides
Aspect: molecular function
Evidence codes: IBA biological aspect of ancestor; IEA electronic annotation

Genes annotated directly (1):
- AMDHD1 (amidohydrolase domain containing 1): enables, IEA; IBA
